Organism: Mus musculus
Source: miEAA, miRTarBase mature

microRNAs (7):
- mmu-miR-466f-3p
- mmu-miR-329-3p
- mmu-miR-362-3p
- mmu-miR-9-5p
- mmu-miR-466i-3p
- mmu-miR-541-5p
- mmu-miR-19b-3p

microRNA set: Efnb2
